# AFP

Organism: Homo sapiens
Source: Harmonizome dataset Pathway Commons Protein-Protein Interactions
Set type: interacting protein
Association: protein-protein associations from low-throughput or high-throughput protein-protein interaction data
Measurement: association by data aggregation

alpha-fetoprotein. This gene encodes alpha-fetoprotein, a major plasma protein produced by the yolk sac and the liver during fetal life. Alpha-fetoprotein expression in adults is often associated with hepatoma or teratoma. However, hereditary persistance of alpha-fetoprotein may also be found in individuals with no obvious pathology. The protein is thought to be the fetal counterpart of serum albumin, and the alpha-fetoprotein and albumin genes are present in tandem in the same transcriptional orientation on chromosome 4. Alpha-fetoprotein is found in monomeric as well as dimeric and trimeric forms, and binds copper, nickel, fatty acids and bilirubin. The level of alpha-fetoprotein in amniotic fluid is used to measure renal loss of protein to screen for spina bifida and anencephaly. [provided by RefSeq, Jul 2008] (NCBI Entrez Gene Database, 174)

Genes (16):
XIAP, CLINT1, EHD4, AP4S1, PIK3C2A, GNB1, CHMP3, GRB2, PHB2, STAMBP, CCR5, MED27, PSMB7, SGSM2, CLTA, HLA-B

Link: http://www.ncbi.nlm.nih.gov/gene/174
